# regulation of nervous system process (GO:0031644)

Organism: Homo sapiens
Source: miEAA, GO Annotations indirect mature

microRNAs (38):
hsa-miR-124-3p, hsa-miR-1277-5p, hsa-miR-135a-5p, hsa-miR-138-5p, hsa-miR-139-5p, hsa-miR-142-3p, hsa-miR-144-5p, hsa-miR-155-5p, hsa-miR-190a-3p, hsa-miR-200b-3p, hsa-miR-200c-3p, hsa-miR-203a-3p, hsa-miR-22-3p, hsa-miR-24-3p, hsa-miR-30a-5p, hsa-miR-30b-5p, hsa-miR-30c-5p, hsa-miR-30d-5p, hsa-miR-30e-5p, hsa-miR-335-3p, hsa-miR-335-5p, hsa-miR-379-3p, hsa-miR-380-3p, hsa-miR-411-3p, hsa-miR-4455,
hsa-miR-4495, hsa-miR-4789-5p, hsa-miR-5007-3p, hsa-miR-5011-5p, hsa-miR-511-3p, hsa-miR-515-5p, hsa-miR-519d-5p, hsa-miR-519e-5p, hsa-miR-543, hsa-miR-5695, hsa-miR-574-5p, hsa-miR-625-3p, hsa-miR-6867-5p
